Organism: Canis lupus familiaris
Source: Gene Ontology annotations
Aspect: cellular component
Evidence codes: IEA electronic annotation

Genes annotated directly (2):
- HMGB1 (high mobility group box 1): part of, IEA
- ITGAV (integrin subunit alpha V): part of, IEA

GO term: alphav-beta3 integrin-HMGB1 complex
A protein complex that consists of an alphav-beta3 integrin complex bound to high mobility group box 1 protein.
Identifier: GO:0035868
Synonyms: alphav-beta3 integrin-high mobility group box 1 complex
Parent terms: is a plasma membrane protein complex
